R3HDM2 (Homo sapiens): relations recorded in MSigDB transcription factor motif sets

R3HDM2 has its expression controlled by AR; ATP12A; ESRRA; FOXJ2; IL10; IRF8; MAZ; MEIS1; NR3C1; POU1F1; RORA; SREBF1; TGIF1; VDR.